# pre-miRNA binding

Organism: Gallus gallus
Source: Gene Ontology annotations
Aspect: molecular function
Evidence codes: IEA electronic annotation

Binding to a precursor microRNA (pre-miRNA) transcript, a stem-loop-containing precursor of microRNA.

Genes annotated directly (3):
- DICER1 (dicer 1, ribonuclease III): contributes to, IEA
- RAN (RAN, member RAS oncogene family): contributes to, IEA
- TARBP2 (TARBP2, RISC loading complex RNA binding subunit): contributes to, IEA | enables, IEA

Genes annotated directly: enables, IEA (4):
- A0A8V0ZRA9
- BCDIN3D (BCDIN3 domain containing RNA methyltransferase)
- LIN28A (lin-28 homolog A)
- XPO5 (exportin 5)

Identifier: GO:0070883
Synonyms: pre-microRNA binding; precursor microRNA binding
Parent terms: is a RNA binding
